microRNA set: ribosome-associated ubiquitin-dependent protein catabolic process (GO:1990116)
Species: Mus musculus
Database: miEAA, GO Annotations indirect mature

microRNAs (6):
mmu-miR-124-3p, mmu-miR-3110-5p, mmu-miR-340-5p, mmu-miR-362-5p, mmu-miR-501-5p, mmu-miR-5125
